PMC7299312-pgen.1008601.s013.xlsx-Endo IV UP All treatments-Unnamed 9
Homo sapiens, Enrichr library Rummagene signatures

Study: PMC7299312
Set type: gene sets mined from supplementary tables of open-access papers
Resource: https://rummagene.com/

Labelled up (41):
- EVA1C (eva-1 homolog C)
- MCC (MCC regulator of Wnt signaling pathway)
- LY75 (lymphocyte antigen 75)
- PPP1R3B (protein phosphatase 1 regulatory subunit 3B)
- ANTXR2 (ANTXR cell adhesion molecule 2)
- FBLN2 (fibulin 2)
- OLFML2B (olfactomedin like 2B)
- LY75-CD302 (LY75-CD302 readthrough)
- SYT1 (synaptotagmin 1)
- LRIG1 (leucine rich repeats and immunoglobulin like domains 1)
- PLIN2 (perilipin 2)
- EPS8 (EGFR pathway substrate 8, signaling adaptor)
- ABHD5 (abhydrolase domain containing 5, lysophosphatidic acid acyltransferase)
- PPP1CB (protein phosphatase 1 catalytic subunit beta)
- SULF2 (sulfatase 2)
- DPP4 (dipeptidyl peptidase 4)
- MOB3B (MOB kinase activator 3B)
- SPSB1 (splA/ryanodine receptor domain and SOCS box containing 1)
- TMEM37 (transmembrane protein 37)
- ITPR1 (inositol 1,4,5-trisphosphate receptor type 1)
- KLF6 (KLF transcription factor 6)
- TIMP3 (TIMP metallopeptidase inhibitor 3)
- SPTSSA (serine palmitoyltransferase small subunit A)
- PLPP3 (phospholipid phosphatase 3)
- SORBS1 (sorbin and SH3 domain containing 1)
- PTGER2 (prostaglandin E receptor 2)
- PIK3R1 (phosphoinositide-3-kinase regulatory subunit 1)
- NID1 (nidogen 1)
- ADAMTS5 (ADAM metallopeptidase with thrombospondin type 1 motif 5)
- LAMA2 (laminin subunit alpha 2)
- CRYAB (crystallin alpha B)
- RETREG1 (reticulophagy regulator 1)
- FOXO1 (forkhead box O1)
- CHSY3 (chondroitin sulfate synthase 3)
- MGST1 (microsomal glutathione S-transferase 1)
- POLR1F (RNA polymerase I subunit F)
- AHNAK2 (AHNAK nucleoprotein 2)
- PLCL1 (phospholipase C like 1 (inactive))
- DSEL (dermatan sulfate epimerase like)
- APOD (apolipoprotein D)
- RGS9 (regulator of G protein signaling 9)
